# glucose homeostasis (GO:0042593)

Organism: Homo sapiens
Source: miEAA, GO Annotations indirect mature

microRNAs (1024):
hsa-miR-7151-5p, hsa-miR-5681a, hsa-miR-520d-5p, hsa-miR-130a-3p, hsa-miR-548n, hsa-miR-876-3p, hsa-miR-3188, hsa-miR-548ad-5p, hsa-miR-6778-5p, hsa-miR-1237-3p, hsa-miR-6807-5p, hsa-miR-548au-5p, hsa-miR-3646, hsa-miR-7159-5p, hsa-miR-33b-5p, hsa-miR-1207-5p, hsa-miR-3978, hsa-miR-578, hsa-miR-4665-5p, hsa-miR-6740-5p, hsa-miR-4286, hsa-miR-4799-3p, hsa-miR-1233-5p, hsa-miR-4767, hsa-miR-27b-3p,
hsa-miR-141-3p, hsa-miR-4791, hsa-miR-5196-3p, hsa-miR-1207-3p, hsa-miR-17-5p, hsa-miR-197-3p, hsa-miR-6516-3p, hsa-miR-4755-5p, hsa-miR-4643, hsa-miR-1193, hsa-miR-1305, hsa-miR-3977, hsa-miR-4772-3p, hsa-miR-4294, hsa-miR-3121-5p, hsa-miR-6812-3p, hsa-miR-4279, hsa-miR-619-5p, hsa-miR-4496, hsa-miR-6887-5p, hsa-miR-147a, hsa-miR-4478, hsa-miR-6134, hsa-miR-449b-3p, hsa-miR-485-5p,
hsa-miR-548t-5p, hsa-miR-1178-5p, hsa-miR-6795-5p, hsa-miR-223-5p, hsa-miR-222-3p, hsa-miR-574-5p, hsa-miR-143-3p, hsa-miR-1972, hsa-miR-6749-3p, hsa-miR-6853-5p, hsa-miR-548h-3p, hsa-miR-365a-5p, hsa-miR-3529-3p, hsa-miR-7845-5p, hsa-miR-4726-3p, hsa-miR-6739-5p, hsa-miR-299-3p, hsa-miR-129-5p, hsa-miR-521, hsa-miR-106a-5p, hsa-miR-3618, hsa-miR-6790-3p, hsa-miR-6796-5p, hsa-miR-605-3p, hsa-miR-3943,
hsa-miR-652-3p, hsa-miR-6514-3p, hsa-miR-216b-5p, hsa-let-7c-5p, hsa-miR-6732-5p, hsa-miR-32-5p, hsa-miR-488-5p, hsa-miR-214-5p, hsa-miR-8485, hsa-miR-6507-3p, hsa-let-7b-5p, hsa-miR-6888-3p, hsa-miR-4311, hsa-miR-548bb-5p, hsa-miR-6756-3p, hsa-miR-522-3p, hsa-miR-3185, hsa-miR-8063, hsa-miR-4271, hsa-miR-1976, hsa-miR-6859-5p, hsa-miR-548j-3p, hsa-miR-371b-5p, hsa-miR-4309, hsa-miR-4448,
hsa-miR-629-5p, hsa-miR-16-5p, hsa-miR-3194-3p, hsa-miR-1178-3p, hsa-miR-4725-3p, hsa-miR-509-5p, hsa-miR-3127-3p, hsa-miR-7155-3p, hsa-miR-4639-5p, hsa-miR-642a-5p, hsa-miR-212-3p, hsa-miR-6807-3p, hsa-miR-579-3p, hsa-miR-6842-5p, hsa-miR-5680, hsa-miR-4758-3p, hsa-miR-200b-3p, hsa-miR-6806-5p, hsa-miR-98-5p, hsa-miR-1275, hsa-miR-6754-5p, hsa-miR-548am-3p, hsa-miR-6881-3p, hsa-miR-4644, hsa-miR-6871-3p,
hsa-miR-4651, hsa-miR-6768-5p, hsa-miR-548ae-3p, hsa-miR-548e-3p, hsa-miR-20a-5p, hsa-miR-3685, hsa-miR-4295, hsa-miR-6789-3p, hsa-miR-603, hsa-let-7f-5p, hsa-miR-3913-5p, hsa-miR-301a-3p, hsa-miR-6748-3p, hsa-miR-651-3p, hsa-miR-454-3p, hsa-miR-3672, hsa-miR-27a-3p, hsa-miR-149-5p, hsa-miR-6806-3p, hsa-miR-6728-3p, hsa-let-7e-5p, hsa-miR-4434, hsa-miR-3064-5p, hsa-miR-548aq-3p, hsa-miR-548ap-3p,
hsa-miR-494-3p, hsa-let-7i-3p, hsa-miR-764, hsa-miR-5697, hsa-miR-548d-5p, hsa-miR-30e-3p, hsa-miR-138-5p, hsa-miR-567, hsa-miR-6751-3p, hsa-miR-539-3p, hsa-miR-6805-3p, hsa-miR-4480, hsa-miR-4704-3p, hsa-miR-6788-5p, hsa-miR-9-5p, hsa-miR-218-5p, hsa-miR-3165, hsa-miR-3189-5p, hsa-miR-4735-5p, hsa-miR-548b-5p, hsa-miR-4733-5p, hsa-miR-1250-3p, hsa-miR-708-5p, hsa-miR-1260b, hsa-miR-433-5p,
hsa-miR-6864-3p, hsa-miR-4656, hsa-miR-3692-5p, hsa-miR-7849-3p, hsa-miR-3202, hsa-miR-4777-3p, hsa-miR-200a-3p, hsa-miR-874-3p, hsa-miR-6083, hsa-miR-3183, hsa-miR-580-5p, hsa-miR-4474-3p, hsa-miR-2392, hsa-miR-296-3p, hsa-miR-548a-3p, hsa-miR-557, hsa-miR-6747-3p, hsa-miR-6127, hsa-miR-3972, hsa-miR-6831-5p, hsa-miR-3605-5p, hsa-miR-20b-5p, hsa-miR-4438, hsa-miR-6882-5p, hsa-miR-155-5p,
hsa-miR-15a-5p, hsa-miR-4717-5p, hsa-miR-152-3p, hsa-miR-3916, hsa-miR-330-5p, hsa-miR-1226-3p, hsa-miR-4418, hsa-miR-10a-5p, hsa-miR-1321, hsa-miR-548aj-3p, hsa-miR-6124, hsa-miR-505-3p, hsa-miR-6871-5p, hsa-miR-8064, hsa-miR-6884-3p, hsa-miR-199a-3p, hsa-miR-4709-3p, hsa-let-7i-5p, hsa-miR-5695, hsa-miR-202-3p, hsa-miR-4659b-5p, hsa-miR-6779-5p, hsa-miR-6740-3p, hsa-miR-34c-5p, hsa-miR-553,
hsa-miR-6505-3p, hsa-miR-513a-5p, hsa-miR-4789-3p, hsa-miR-455-3p, hsa-miR-6082, hsa-miR-4738-3p, hsa-miR-375-3p, hsa-miR-6505-5p, hsa-miR-4446-3p, hsa-miR-129-1-3p, hsa-miR-651-5p, hsa-miR-148a-3p, hsa-miR-203a-3p, hsa-miR-599, hsa-miR-1299, hsa-miR-3163, hsa-miR-8055, hsa-miR-3156-3p, hsa-miR-5006-3p, hsa-miR-373-5p, hsa-miR-103a-3p, hsa-miR-3117-3p, hsa-miR-382-3p, hsa-miR-3177-5p, hsa-miR-145-5p,
hsa-miR-1297, hsa-miR-885-3p, hsa-miR-548h-5p, hsa-miR-30e-5p, hsa-miR-6074, hsa-miR-3619-5p, hsa-miR-7108-3p, hsa-miR-1234-3p, hsa-miR-1910-3p, hsa-miR-8057, hsa-miR-4289, hsa-miR-297, hsa-miR-508-5p, hsa-miR-363-5p, hsa-miR-144-3p, hsa-miR-4659b-3p, hsa-miR-6079, hsa-miR-548e-5p, hsa-miR-4715-3p, hsa-miR-577, hsa-miR-8084, hsa-miR-1277-5p, hsa-miR-2276-5p, hsa-miR-629-3p, hsa-miR-8052,
hsa-miR-6813-5p, hsa-miR-6776-5p, hsa-miR-211-3p, hsa-miR-99a-5p, hsa-miR-5571-5p, hsa-miR-19a-5p, hsa-miR-186-3p, hsa-miR-532-3p, hsa-miR-6768-3p, hsa-miR-5190, hsa-miR-1247-3p, hsa-miR-3187-3p, hsa-miR-4645-5p, hsa-miR-6818-3p, hsa-miR-6789-5p, hsa-miR-4421, hsa-miR-519b-3p, hsa-miR-6826-5p, hsa-miR-6731-5p, hsa-miR-4694-3p, hsa-miR-6762-3p, hsa-miR-8080, hsa-miR-4303, hsa-miR-6836-5p, hsa-miR-195-3p,
hsa-miR-4531, hsa-miR-3613-5p, hsa-miR-451b, hsa-miR-429, hsa-miR-4649-3p, hsa-miR-204-5p, hsa-miR-1206, hsa-miR-424-5p, hsa-miR-5196-5p, hsa-miR-7108-5p, hsa-miR-1909-3p, hsa-miR-4673, hsa-miR-1251-5p, hsa-miR-548a-5p, hsa-miR-4436a, hsa-miR-6736-3p, hsa-miR-650, hsa-miR-30a-5p, hsa-miR-3919, hsa-miR-3139, hsa-miR-132-3p, hsa-miR-4660, hsa-miR-3120-3p, hsa-miR-520f-3p, hsa-miR-151a-5p,
hsa-miR-1468-3p, hsa-miR-363-3p, hsa-miR-616-5p, hsa-miR-223-3p, hsa-miR-6730-5p, hsa-miR-4756-5p, hsa-miR-6769b-3p, hsa-miR-4278, hsa-miR-6895-3p, hsa-miR-483-5p, hsa-miR-103b, hsa-miR-4778-5p, hsa-miR-1298-5p, hsa-miR-519d-3p, hsa-miR-6072, hsa-miR-6513-5p, hsa-miR-212-5p, hsa-miR-548w, hsa-miR-195-5p, hsa-miR-4696, hsa-miR-485-3p, hsa-miR-3678-3p, hsa-miR-544a, hsa-miR-4502, hsa-miR-371a-5p,
hsa-miR-5003-3p, hsa-miR-4525, hsa-miR-744-3p, hsa-miR-1226-5p, hsa-miR-6817-3p, hsa-miR-4264, hsa-miR-617, hsa-miR-3689a-3p, hsa-miR-1253, hsa-miR-6126, hsa-miR-7160-3p, hsa-miR-30d-3p, hsa-miR-129-2-3p, hsa-miR-8083, hsa-miR-5010-5p, hsa-miR-335-3p, hsa-miR-3157-3p, hsa-miR-4306, hsa-miR-4487, hsa-miR-4716-3p, hsa-miR-122-5p, hsa-miR-4695-3p, hsa-miR-6845-3p, hsa-miR-6514-5p, hsa-miR-1304-3p,
hsa-miR-125a-5p, hsa-miR-28-5p, hsa-miR-4659a-5p, hsa-miR-4516, hsa-miR-362-3p, hsa-miR-378a-5p, hsa-miR-3120-5p, hsa-miR-345-3p, hsa-miR-24-1-5p, hsa-miR-3912-5p, hsa-miR-93-5p, hsa-miR-6834-3p, hsa-miR-9500, hsa-miR-5011-5p, hsa-miR-4315, hsa-miR-30b-5p, hsa-miR-329-3p, hsa-miR-4458, hsa-miR-561-3p, hsa-miR-6733-3p, hsa-miR-3666, hsa-miR-6776-3p, hsa-miR-6794-5p, hsa-miR-6510-5p, hsa-miR-3182,
hsa-miR-3622b-5p, hsa-miR-3606-3p, hsa-miR-26b-5p, hsa-miR-6875-3p, hsa-miR-5696, hsa-miR-6878-3p, hsa-miR-4698, hsa-miR-3939, hsa-miR-412-3p, hsa-miR-450a-1-3p, hsa-miR-4699-5p, hsa-miR-7-1-3p, hsa-miR-3929, hsa-let-7g-3p, hsa-miR-2467-3p, hsa-miR-660-3p, hsa-miR-548ab, hsa-miR-1289, hsa-miR-548s, hsa-miR-526b-3p, hsa-miR-6873-5p, hsa-miR-4328, hsa-miR-7159-3p, hsa-miR-3616-5p, hsa-miR-3191-3p,
hsa-miR-130b-3p, hsa-miR-1279, hsa-miR-6885-3p, hsa-let-7f-2-3p, hsa-miR-3674, hsa-miR-30a-3p, hsa-miR-373-3p, hsa-miR-6131, hsa-miR-92b-5p, hsa-miR-4284, hsa-miR-141-5p, hsa-miR-1322, hsa-miR-4524b-3p, hsa-miR-106b-5p, hsa-miR-497-5p, hsa-miR-25-5p, hsa-miR-4473, hsa-miR-5582-5p, hsa-miR-128-3p, hsa-miR-607, hsa-miR-6516-5p, hsa-miR-765, hsa-miR-6780b-5p, hsa-miR-4667-3p, hsa-miR-7157-5p,
hsa-miR-582-5p, hsa-miR-7854-3p, hsa-miR-1224-3p, hsa-miR-3136-3p, hsa-miR-4447, hsa-miR-6780a-5p, hsa-miR-4759, hsa-miR-6838-5p, hsa-miR-5580-3p, hsa-miR-4638-5p, hsa-miR-1225-3p, hsa-miR-215-5p, hsa-miR-421, hsa-miR-4797-3p, hsa-miR-512-3p, hsa-miR-6833-3p, hsa-miR-4793-5p, hsa-miR-548o-5p, hsa-miR-7158-5p, hsa-miR-6780b-3p, hsa-miR-4710, hsa-miR-4763-3p, hsa-miR-4797-5p, hsa-miR-4719, hsa-miR-484,
hsa-miR-136-3p, hsa-miR-548ap-5p, hsa-miR-3191-5p, hsa-miR-548ae-5p, hsa-miR-548az-5p, hsa-miR-26b-3p, hsa-miR-210-3p, hsa-miR-5089-5p, hsa-miR-31-3p, hsa-miR-30c-5p, hsa-miR-516a-3p, hsa-miR-367-3p, hsa-miR-513c-3p, hsa-miR-525-5p, hsa-miR-519a-3p, hsa-miR-3134, hsa-miR-6785-5p, hsa-miR-4650-3p, hsa-miR-4491, hsa-miR-139-3p, hsa-miR-4529-5p, hsa-miR-4526, hsa-miR-3169, hsa-miR-504-5p, hsa-miR-526b-5p,
hsa-miR-576-5p, hsa-miR-6743-5p, hsa-miR-6892-3p, hsa-miR-7850-5p, hsa-miR-6884-5p, hsa-miR-185-5p, hsa-miR-4768-5p, hsa-miR-335-5p, hsa-miR-4799-5p, hsa-miR-892b, hsa-miR-4729, hsa-miR-6727-3p, hsa-miR-520a-5p, hsa-miR-6852-3p, hsa-miR-515-5p, hsa-miR-4530, hsa-miR-185-3p, hsa-miR-6752-5p, hsa-miR-371b-3p, hsa-miR-4310, hsa-miR-4795-5p, hsa-miR-133a-5p, hsa-miR-5684, hsa-miR-4657, hsa-miR-4287,
hsa-miR-4732-3p, hsa-miR-6843-3p, hsa-miR-6501-5p, hsa-miR-548t-3p, hsa-miR-548x-5p, hsa-miR-4757-5p, hsa-miR-7162-5p, hsa-miR-6880-5p, hsa-miR-4638-3p, hsa-miR-5193, hsa-miR-1287-3p, hsa-miR-1202, hsa-miR-4723-3p, hsa-let-7a-5p, hsa-miR-604, hsa-miR-1470, hsa-miR-1-5p, hsa-miR-6765-3p, hsa-miR-451a, hsa-let-7a-2-3p, hsa-miR-2277-3p, hsa-miR-4721, hsa-miR-4312, hsa-miR-7844-5p, hsa-miR-4688,
hsa-miR-4301, hsa-miR-3198, hsa-miR-548aa, hsa-miR-4802-3p, hsa-miR-6868-3p, hsa-miR-3975, hsa-miR-3941, hsa-miR-6894-3p, hsa-miR-1273h-3p, hsa-miR-4761-5p, hsa-miR-365b-3p, hsa-miR-5691, hsa-miR-548f-3p, hsa-miR-5582-3p, hsa-miR-486-3p, hsa-miR-299-5p, hsa-miR-519e-5p, hsa-miR-149-3p, hsa-miR-3974, hsa-miR-365a-3p, hsa-miR-675-3p, hsa-miR-133a-3p, hsa-miR-150-5p, hsa-miR-938, hsa-miR-365b-5p,
hsa-miR-7151-3p, hsa-miR-1225-5p, hsa-miR-4762-5p, hsa-miR-942-5p, hsa-miR-495-5p, hsa-miR-4257, hsa-miR-5189-3p, hsa-miR-188-3p, hsa-miR-3190-3p, hsa-miR-31-5p, hsa-miR-4778-3p, hsa-miR-6069, hsa-miR-3149, hsa-miR-1252-5p, hsa-miR-555, hsa-miR-4320, hsa-miR-384, hsa-miR-6883-5p, hsa-miR-6504-3p, hsa-miR-5581-3p, hsa-miR-5700, hsa-miR-6811-5p, hsa-miR-6771-3p, hsa-miR-608, hsa-miR-4263,
hsa-miR-29b-3p, hsa-miR-548an, hsa-miR-452-5p, hsa-miR-4668-5p, hsa-miR-568, hsa-miR-216b-3p, hsa-miR-6848-3p, hsa-miR-6722-3p, hsa-miR-4319, hsa-miR-3663-5p, hsa-miR-142-3p, hsa-miR-5699-3p, hsa-miR-124-3p, hsa-miR-296-5p, hsa-miR-302c-3p, hsa-miR-338-3p, hsa-miR-1292-5p, hsa-miR-6133, hsa-miR-640, hsa-miR-596, hsa-miR-367-5p, hsa-miR-4730, hsa-miR-664a-3p, hsa-miR-513a-3p, hsa-miR-431-5p,
hsa-miR-3613-3p, hsa-miR-3927-3p, hsa-miR-4744, hsa-miR-6799-5p, hsa-miR-377-5p, hsa-miR-6894-5p, hsa-miR-1264, hsa-miR-548aj-5p, hsa-miR-6818-5p, hsa-miR-30c-1-3p, hsa-miR-193a-5p, hsa-miR-6856-3p, hsa-miR-19a-3p, hsa-miR-6511b-5p, hsa-miR-3689b-3p, hsa-miR-4536-5p, hsa-miR-193b-3p, hsa-miR-511-3p, hsa-miR-6832-3p, hsa-miR-125a-3p, hsa-miR-4794, hsa-miR-4796-3p, hsa-miR-8060, hsa-miR-548d-3p, hsa-miR-135b-3p,
hsa-miR-449a, hsa-miR-501-5p, hsa-miR-5703, hsa-miR-3166, hsa-miR-4533, hsa-miR-182-3p, hsa-miR-3692-3p, hsa-miR-1295b-3p, hsa-miR-548az-3p, hsa-miR-2467-5p, hsa-miR-4307, hsa-miR-8085, hsa-miR-191-5p, hsa-miR-92a-3p, hsa-miR-548ar-5p, hsa-miR-3616-3p, hsa-miR-548g-5p, hsa-miR-217-5p, hsa-miR-4685-3p, hsa-miR-6770-5p, hsa-miR-374a-5p, hsa-miR-4270, hsa-miR-6853-3p, hsa-miR-3651, hsa-miR-136-5p,
hsa-miR-16-2-3p, hsa-miR-1233-3p, hsa-miR-3690, hsa-miR-140-5p, hsa-miR-548bb-3p, hsa-miR-6506-5p, hsa-miR-4776-3p, hsa-miR-1199-5p, hsa-miR-6886-3p, hsa-miR-3122, hsa-miR-6833-5p, hsa-miR-3145-5p, hsa-miR-6129, hsa-miR-6734-3p, hsa-miR-410-3p, hsa-miR-214-3p, hsa-miR-340-5p, hsa-miR-4720-5p, hsa-miR-330-3p, hsa-miR-6870-5p, hsa-miR-411-5p, hsa-miR-138-2-3p, hsa-miR-92b-3p, hsa-miR-3611, hsa-miR-155-3p,
hsa-miR-618, hsa-miR-5006-5p, hsa-miR-1185-1-3p, hsa-miR-4780, hsa-miR-4687-5p, hsa-miR-549a-3p, hsa-miR-186-5p, hsa-miR-6829-5p, hsa-miR-3158-5p, hsa-miR-6085, hsa-miR-3689c, hsa-miR-1248, hsa-miR-548ac, hsa-miR-548ah-3p, hsa-miR-548ah-5p, hsa-let-7g-5p, hsa-miR-4701-5p, hsa-miR-500a-5p, hsa-miR-7106-5p, hsa-miR-670-5p, hsa-miR-524-5p, hsa-miR-887-5p, hsa-miR-653-5p, hsa-miR-1286, hsa-miR-24-3p,
hsa-miR-6835-3p, hsa-miR-548as-3p, hsa-miR-3153, hsa-miR-4723-5p, hsa-miR-1298-3p, hsa-miR-107, hsa-miR-15b-5p, hsa-miR-30b-3p, hsa-miR-324-5p, hsa-miR-383-3p, hsa-miR-489-3p, hsa-miR-625-5p, hsa-miR-432-3p, hsa-miR-19b-3p, hsa-miR-6796-3p, hsa-miR-21-5p, hsa-miR-507, hsa-miR-4314, hsa-miR-130b-5p, hsa-miR-6828-3p, hsa-miR-181a-5p, hsa-miR-1288-5p, hsa-miR-646, hsa-miR-548x-3p, hsa-miR-4430,
hsa-miR-623, hsa-miR-514a-3p, hsa-miR-4676-3p, hsa-miR-548ak, hsa-miR-664b-3p, hsa-miR-3660, hsa-miR-4323, hsa-miR-137-3p, hsa-miR-4789-5p, hsa-miR-4482-3p, hsa-miR-4720-3p, hsa-miR-105-5p, hsa-miR-6741-3p, hsa-miR-548z, hsa-miR-877-5p, hsa-miR-3161, hsa-miR-491-5p, hsa-miR-34b-5p, hsa-miR-30c-2-3p, hsa-miR-4753-3p, hsa-miR-6861-5p, hsa-miR-30d-5p, hsa-miR-7113-5p, hsa-miR-922, hsa-miR-372-5p,
hsa-miR-140-3p, hsa-miR-146a-5p, hsa-miR-4790-3p, hsa-miR-374b-5p, hsa-miR-124-5p, hsa-miR-4475, hsa-miR-6721-5p, hsa-miR-548c-3p, hsa-miR-3928-5p, hsa-miR-2054, hsa-miR-370-5p, hsa-miR-6745, hsa-miR-193b-5p, hsa-miR-5699-5p, hsa-miR-3686, hsa-miR-4742-3p, hsa-miR-873-5p, hsa-miR-95-5p, hsa-miR-101-3p, hsa-miR-3612, hsa-miR-4790-5p, hsa-miR-4716-5p, hsa-miR-877-3p, hsa-miR-1307-3p, hsa-miR-6755-3p,
hsa-miR-4509, hsa-miR-761, hsa-miR-3667-3p, hsa-miR-500b-3p, hsa-miR-26a-5p, hsa-miR-5698, hsa-miR-514b-5p, hsa-miR-224-3p, hsa-miR-18a-3p, hsa-miR-519c-3p, hsa-miR-504-3p, hsa-miR-588, hsa-miR-3074-5p, hsa-miR-6787-3p, hsa-miR-3151-5p, hsa-miR-198, hsa-miR-6504-5p, hsa-miR-23a-3p, hsa-miR-6867-5p, hsa-miR-6809-3p, hsa-miR-3119, hsa-miR-4469, hsa-miR-3680-3p, hsa-miR-337-3p, hsa-miR-190a-3p,
hsa-miR-583, hsa-miR-5590-5p, hsa-miR-548ay-5p, hsa-miR-4465, hsa-miR-4771, hsa-miR-127-5p, hsa-miR-3135b, hsa-miR-3201, hsa-miR-539-5p, hsa-miR-33a-5p, hsa-miR-6760-5p, hsa-miR-7154-5p, hsa-miR-5692a, hsa-miR-4685-5p, hsa-miR-4302, hsa-miR-6821-3p, hsa-miR-766-5p, hsa-miR-627-3p, hsa-miR-29b-1-5p, hsa-miR-3065-5p, hsa-miR-6779-3p, hsa-miR-4684-5p, hsa-miR-516b-3p, hsa-miR-301b-3p, hsa-miR-10b-5p,
hsa-miR-509-3-5p, hsa-miR-1260a, hsa-miR-3609, hsa-miR-520c-3p, hsa-miR-154-3p, hsa-miR-514b-3p, hsa-miR-34a-5p, hsa-miR-3924, hsa-miR-891b, hsa-miR-3190-5p, hsa-miR-6744-3p, hsa-miR-1303, hsa-miR-548f-5p, hsa-miR-6878-5p, hsa-miR-3124-3p, hsa-miR-4662a-5p, hsa-miR-6778-3p, hsa-miR-6800-3p, hsa-miR-3125, hsa-miR-21-3p, hsa-miR-192-5p, hsa-miR-513c-5p, hsa-miR-1181, hsa-miR-6837-5p, hsa-miR-6861-3p,
hsa-miR-3615, hsa-miR-143-5p, hsa-miR-211-5p, hsa-miR-5588-5p, hsa-miR-4804-3p, hsa-miR-3658, hsa-miR-6824-5p, hsa-miR-1-3p, hsa-miR-4753-5p, hsa-miR-548j-5p, hsa-miR-5000-3p, hsa-miR-1270, hsa-miR-7152-5p, hsa-miR-4428, hsa-miR-1185-2-3p, hsa-miR-6758-3p, hsa-miR-450b-5p, hsa-miR-323a-3p, hsa-miR-182-5p, hsa-miR-3934-5p, hsa-miR-3184-3p, hsa-miR-559, hsa-miR-6071, hsa-miR-6132, hsa-miR-200c-3p,
hsa-miR-4500, hsa-miR-548c-5p, hsa-miR-2115-5p, hsa-miR-193a-3p, hsa-miR-766-3p, hsa-miR-5192, hsa-miR-7111-5p, hsa-miR-488-3p, hsa-miR-122b-3p, hsa-miR-548aq-5p, hsa-miR-573, hsa-miR-548as-5p, hsa-miR-7110-3p, hsa-miR-4435, hsa-miR-369-3p, hsa-miR-744-5p, hsa-miR-4739, hsa-miR-4781-3p, hsa-miR-3117-5p, hsa-miR-664a-5p, hsa-miR-6752-3p, hsa-miR-216a-5p, hsa-miR-92a-1-5p, hsa-miR-3141, hsa-miR-6821-5p,
hsa-miR-203a-5p, hsa-miR-6782-5p, hsa-miR-4510, hsa-miR-432-5p, hsa-miR-148b-3p, hsa-miR-4722-3p, hsa-miR-6872-3p, hsa-miR-3662, hsa-miR-498-5p, hsa-miR-106a-3p, hsa-miR-4423-5p, hsa-miR-2681-5p, hsa-miR-593-3p, hsa-miR-4276, hsa-miR-4470, hsa-miR-320a-3p, hsa-miR-6801-3p, hsa-miR-4635, hsa-miR-1304-5p, hsa-miR-3199, hsa-miR-26a-1-3p, hsa-miR-4728-5p, hsa-miR-576-3p, hsa-miR-548i, hsa-miR-3650,
hsa-miR-218-2-3p, hsa-let-7d-5p, hsa-miR-6130, hsa-miR-658, hsa-miR-1267, hsa-miR-409-3p, hsa-miR-126-3p, hsa-miR-7110-5p, hsa-miR-4747-5p, hsa-miR-4493, hsa-miR-32-3p, hsa-miR-1236-3p, hsa-miR-6891-3p, hsa-miR-6511a-5p, hsa-miR-6832-5p, hsa-miR-548am-5p, hsa-miR-602, hsa-miR-3652, hsa-miR-487a-3p, hsa-miR-3179, hsa-miR-6798-5p, hsa-miR-302c-5p, hsa-miR-4793-3p, hsa-miR-548ar-3p, hsa-miR-22-3p,
hsa-miR-4755-3p, hsa-miR-3938, hsa-miR-1273h-5p, hsa-miR-19b-1-5p, hsa-miR-146b-5p, hsa-miR-6844, hsa-miR-924, hsa-miR-3678-5p, hsa-miR-19b-2-5p, hsa-miR-7-5p, hsa-miR-6825-5p, hsa-miR-6742-5p, hsa-miR-6515-3p, hsa-miR-570-3p, hsa-miR-125b-5p, hsa-miR-153-5p, hsa-miR-423-5p, hsa-miR-892c-3p, hsa-miR-6810-3p, hsa-miR-93-3p, hsa-miR-4472, hsa-miR-6811-3p, hsa-miR-3184-5p, hsa-miR-3130-3p, hsa-miR-410-5p,
hsa-miR-6077, hsa-miR-5589-3p, hsa-miR-4763-5p, hsa-miR-7-2-3p, hsa-miR-548aw, hsa-miR-6873-3p, hsa-miR-510-3p, hsa-miR-6890-3p, hsa-miR-5584-5p, hsa-miR-3909, hsa-miR-620, hsa-miR-4441, hsa-miR-628-5p, hsa-miR-6847-5p, hsa-miR-4659a-3p, hsa-miR-552-5p, hsa-miR-3714, hsa-miR-323a-5p, hsa-miR-548y, hsa-miR-3180-5p, hsa-miR-6738-3p, hsa-miR-7515, hsa-miR-25-3p, hsa-miR-6733-5p
